Organism: Homo sapiens
Source: Harmonizome dataset DGIdb Drug Targets 2026
Set type: drug
Association: protein-drug associations by data aggregation and curation
Measurement: association by data aggregation

Genes (19):
PIK3R4, PIK3R6, PIK3R1, PIK3C2G, PIK3CA, PIK3R3, PIK3R5, PIK3C2A, PIK3C2B, PIK3R2, PIK3CD, PIK3C3, PIK3CB, PIK3CG, AURKB, PTEN, KIT, NRAS, MTOR

Set: COPANLISIB
Link: https://dgidb.org/results?searchType=drug&searchTerms=COPANLISIB
